Organism: Homo sapiens
Source: DSigDB
Evidence: ChEMBL activity

Targets (4):
- ALDH1A1 (aldehyde dehydrogenase 1 family member A1): Potency 3548.1 nM
- DRD1 (dopamine receptor D1): Potency 446.7 nM
- EHMT2 (euchromatic histone lysine methyltransferase 2): Potency 14125.4 nM
- RECQL (RecQ like helicase): Potency 35481.3 nM

Compound: methylergonovine
